Gene set: negative regulation of protein modification process (GO:0031400)
Species: Drosophila melanogaster
Database: FlyEnrichr library GO Biological Process 2018
Set type: genes annotated to a Gene Ontology biological process

Genes (18):
- CG13994 (uncharacterized protein)
- CG8312 (uncharacterized protein)
- chinmo (Chronologically inappropriate morphogenesis)
- dap (dacapo)
- dco (discs overgrown)
- endos (endosulfine)
- Hrs (Hepatocyte growth factor regulated tyrosine kinase substrate)
- I-2 (Inhibitor-2)
- I-3 (Inhibitor-3)
- I-t (inhibitor-t)
- mts (microtubule star)
- NiPp1 (Nuclear inhibitor of Protein phosphatase 1)
- park (parkin)
- Rack1 (Receptor of activated protein kinase C 1)
- shi (shibire)
- Ssrp (Structure specific recognition protein)
- svr (silver)
- wdb (widerborst)
